H4/H2A histone acetyltransferase complex
Aspergillus nidulans FGSC A4, Gene Ontology annotations

A multisubunit complex that catalyzes the acetylation of histones H4 and H2A.

Identifier: GO:0043189
Synonyms: H4/H2A HAT complex
Parent terms: is a H4 histone acetyltransferase complex
Child terms with annotated genes: NuA4 histone acetyltransferase complex (13)
Aspect: cellular component
Evidence codes: IEA electronic annotation

Genes annotated directly (1):
- ANIA_01004 (EAF7 family protein): part of, IEA

Further genes annotated to more specific terms (12):
- ANIA_02935 (chromatin modification-related protein EAF6/MEAF6)
- eaf1 (MYB and HSA domain protein)
- yaf9 (YEATS domain-containing protein YAF9)
- arp4
- ANIA_06284 (uncharacterized protein)
- epl1
- eaf3
- acnA
- ANIA_09126 (putative PHD finger domain protein)
- ANIA_03071 (histone acetyltransferase nmy2)
- esa1
- swc4
